# STON2

Organism: Homo sapiens
Source: miEAA, NPInter mature

microRNAs (26):
hsa-miR-1272 hsa-miR-130a-3p hsa-miR-130b-3p hsa-miR-140-3p hsa-miR-29b-1-5p hsa-miR-29b-2-5p hsa-miR-301a-3p hsa-miR-301b-3p hsa-miR-3163 hsa-miR-3666 hsa-miR-4282 hsa-miR-4295 hsa-miR-454-3p hsa-miR-494-3p hsa-miR-497-3p hsa-miR-548a-3p hsa-miR-548d-3p hsa-miR-548e-3p hsa-miR-548f-3p hsa-miR-548g-3p hsa-miR-548o-3p hsa-miR-548x-3p hsa-miR-570-3p hsa-miR-580-3p hsa-miR-582-3p
hsa-miR-620
